gill (part 2 of 2)
Danio rerio, Alliance of Genome Resources curated wild-type expression

Compound organ that consists of gill filaments, gill lamellae, gill rakers and pharyngeal arches 3-7. The gills are responsible for primary gas exchange between the blood and the surrounding water.

Identifier: ZFA:0000354
Synonyms: gills
Parent terms: is a anatomical entity; is a compound organ; part of respiratory system
Child terms with annotated genes: gill lamella (13); branchiostegal membrane (1); gill filament (14); pharyngeal arch 3-7 (995); gill ionocyte (5)
Aspect: zebrafish anatomy
Further genes annotated only to more specific terms: 913

Genes expressed here, continued:
- gstm.1: (Adult, RT-PCR) PMID:25461745
- oxt: (Adult, RT-PCR) PMID:21104292
- c3a.6: (Adult, RT-PCR) PMID:24926798
- c3a.5: (Adult, RT-PCR) PMID:24926798
- cyp3a65: (Adult, RT-PCR) PMID:15922010
- hsd20b2: (Adult, RT-PCR) PMID:22061621
- gig2d: (Adult, RT-PCR) PMID:23593256
- atf4b: (Adult, RT-PCR) PMID:26227973
- tm9sf3: (Adult, RT-PCR) PMID:20820770
- gadd45ba: (Adult, RT-PCR) PMID:16799861
- selenbp1: (Adult, RT-PCR) PMID:29738878
- c3a.3: (Adult, RT-PCR) PMID:24926798
- aqp8a.1: (Larval:Protruding-mouth, RT-PCR) PMID:26287615; (Adult, RT-PCR) PMID:20149227
- angptl6: (Adult, RT-PCR) PMID:15939380
- s100a10a: (Adult, RT-PCR) PMID:18275604
- c3b.2: (Adult, RT-PCR) PMID:24926798
- atad5b: (Adult, RT-PCR) PMID:30508673
- tacr3a: (Adult, RT-PCR) PMID:22689988; (Adult, RT-PCR) PMID:22580006
- clcn1a: (Adult, RT-PCR) PMID:26327813
- calcr: (Adult, RT-PCR) PMID:21542008
- tp53: (Adult, RT-PCR) PMID:16799861
- nucb2a: (Adult, RT-PCR) PMID:25260251
- slc12a3: (Adult, RT-PCR) PMID:23636770
- hrh1: (Adult, RT-PCR) PMID:17266939
- cga: (Adult, RT-PCR) PMID:15728795
- oprl1: (Adult, RT-PCR) PMID:21247980
- cirbpb: (Adult, RT-PCR) PMID:18805806; (Adult, RT-PCR) PMID:26227973
- sod1: (Adult, RT-PCR) PMID:17855494; (Adult, RT-PCR) PMID:16799861
- prf1.3: (Adult, RT-PCR) PMID:26087843
- rnu6-z3: (Adult, RT-PCR)
- adcyap1r1a (ADCYAP receptor type Ia): (Adult, RT-PCR) PMID:15713535; (Adult, RT-PCR) PMID:18757498
- tinf2: (Adult, RT-PCR) PMID:28437249
- prf1.6: (Adult, RT-PCR) PMID:26087843
- slco3a1b: (Adult, RT-PCR) PMID:19931635
- cox6a1: (Adult, RT-PCR) PMID:20233836
- neu3.4: (Adult, RT-PCR) PMID:30405127
- ugt1a1: (Adult, RT-PCR) PMID:24728488
- hvcn1: (Adult, RT-PCR) PMID:28774948
- slc2a1a: (Adult, RT-PCR) PMID:19458281
- wt1b: (Adult, RT-PCR) PMID:16292775
- crhr1 (corticotropin releasing hormone receptor 1): (Adult, RT-PCR) PMID:33503614
- gig2n: (Adult, RT-PCR) PMID:23593256
- gig2o: (Adult, RT-PCR) PMID:23593256
- slc22a13a: (Adult, RT-PCR) PMID:27519738
- pygma: (Adult, RT-PCR) PMID:20138234
- cox7c: (Adult, RT-PCR) PMID:20233836
- tardbpb: (Adult, western) PMID:23427147
- gsta.2: (Adult, mass spec) PMID:29361160
- ftr67: (Adult, RT-PCR) PMID:32334126; (Adult, RT-PCR) PMID:28461211
- cfhl2: (Adult, RT-PCR) PMID:20668901
- il23a: (Adult, RT-PCR) PMID:21324528
- aplp2: (Adult, RT-PCR) PMID:22275008
- epas1b (endothelial PAS domain protein 1b): (Adult, RT-PCR) PMID:16997637; (Adult, RT-PCR) PMID:24613281
- gsta.1: (Adult, mass spec) PMID:29361160; (Adult, RT-PCR) PMID:25461745
- ca15a: (Larval:Days 7-13, RNA in situ) PMID:23565095; (Larval:Day 5, RNA in situ) PMID:18322140; 1 more
- ahsa1a: (Adult, RT-PCR) PMID:35830921
- ugt1b1: (Adult, RT-PCR) PMID:24728488
- gstz1: (Adult, mass spec) PMID:29361160; (Adult, RT-PCR) PMID:25461745
- daxx: (Adult, RT-PCR) PMID:25862973
- sat1a.2: (Adult, RT-PCR) PMID:23326562
- cygb2: (Adult, RT-PCR) PMID:16199220
- gnrhr3: (Adult, RT-PCR) PMID:21669817
- aqp10a: (Adult, RT-PCR) PMID:20149227
- cacnb4b: (Adult, RT-PCR) PMID:18682574
- gnrhr1: (Adult, RT-PCR) PMID:21669817
- pdcd2: (Adult, RT-PCR) PMID:22800338
- sdcbp2: (Adult, RT-PCR) PMID:15994372
- parapinopsina: (Adult, expression assay) PMID:26450929
- slco3a1a: (Adult, RT-PCR) PMID:19931635
- spry1: (Larval:Day 5, RNA in situ) PMID:18729221
- mtch2 (mitochondrial carrier homolog 2): (Adult, RT-PCR) PMID:27468124
- mbtps1: (Adult, RT-PCR) PMID:24178295
- mir2188: (Adult, RT-PCR) PMID:19397817
- park7: (Adult, RT-PCR) PMID:17166173
- tnfa (tumor necrosis factor a (TNF superfamily, member 2)): (Larval:Day 5, RT-PCR) PMID:32641385; (Adult, RT-PCR) PMID:32641385; 1 more
- gig2a: (Adult, RT-PCR) PMID:23593256
- ncoa2: (Adult, RT-PCR) PMID:18248177
- opn8a: (Adult, expression assay) PMID:26450929
- irf7: (Adult, RT-PCR) PMID:20637800
- ptger2b: (Adult, RT-PCR) PMID:23770421
- ftr82: (Adult, RT-PCR) PMID:28461211; (Juvenile:Days 45-89, RT-PCR) PMID:28603526
- tet1: (Adult, RT-PCR) PMID:24396069
- dhfr: (Juvenile:Days 30-44, RT-PCR) PMID:38324257
- mbnl2: (Adult, RT-PCR) PMID:18606240
- gnrh2: (Adult, RT-PCR) PMID:16132106; (Adult, RT-PCR) PMID:21669817
- sacs (sacsin molecular chaperone): (Adult, RT-PCR) PMID:23280630
- opn1lw1: (Adult, expression assay) PMID:26450929
- cahz: (Adult, RT-PCR) PMID:17299134; (Adult, RT-PCR) PMID:18322140
- ccr12b.1: (Adult, RT-PCR) PMID:19022503
- irf5: (Adult, RT-PCR) PMID:27856326; (Adult, RT-PCR) PMID:20637800
- ptgfr: (Adult, RT-PCR) PMID:23892039; (Adult, RT-PCR) PMID:22617193
- actb1: (Adult, RT-PCR) PMID:17950365
- aldh2.2: (Adult, RT-PCR) PMID:17312945
- mboat4: (Adult, RT-PCR) PMID:26226634
- pcsk7: (Adult, RT-PCR) PMID:24178295
- appa: (Adult, RT-PCR) PMID:22275008
- rtn1b (reticulon 1b): (Adult, RT-PCR) PMID:15858203
- s100v1: (Adult, RT-PCR) PMID:31546038
- pglyrp5: (Adult, RT-PCR) PMID:17296228; (Adult, northern) PMID:17892854
- kctd10 (potassium channel tetramerization domain containing 10): (Adult, RT-PCR) PMID:24705121
- cyp1c1: (Adult, RT-PCR) PMID:17445853
- kcna1a: (Adult, RT-PCR) PMID:23636770
- atp2a1: (Adult, RT-PCR) PMID:18805806
- pcsk1 (proprotein convertase subtilisin/kexin type 1): (Adult, RT-PCR) PMID:19332069; (Adult, RT-PCR) PMID:24178295
- cox8a: (Adult, RT-PCR) PMID:20233836
- s100a1: (Adult, RT-PCR) PMID:31546038
- ctsla: (Adult, RT-PCR) PMID:17027199
- cyp1d1: (Adult, RT-PCR) PMID:19103147
- ccr14: (Adult, RT-PCR) PMID:19022503
- vipr2: (Adult, RT-PCR) PMID:18757498
- ccr6a: (Adult, RT-PCR) PMID:19022503
- col4a5: (Pharyngula:Prim-25, RT-PCR) PMID:37002899
- cox4i2: (Adult, RT-PCR) PMID:25519729; (Adult, RT-PCR) PMID:20233836
- pth2ra: (Adult, RT-PCR) PMID:25872007
- slc47a5: (Adult, RT-PCR) PMID:27357367
- dhx58: (Adult, western) PMID:35982787; (Juvenile:Days 45-89, RT-PCR) PMID:35982787
- tmtops3b (teleost multiple tissue opsin 3b): (Adult, expression assay) PMID:26450929
- terf2ip: (Adult, RT-PCR) PMID:28437249
- terf2: (Adult, RT-PCR) PMID:28437249
- aqp4 (aquaporin 4): (Adult, RT-PCR) PMID:20149227
- oxtra: (Adult, RT-PCR) PMID:21104292
- lifrb: (Adult, RT-PCR) PMID:18201692
- rhbg: (Adult, RT-PCR) PMID:17686885; (Larval:Day 4, RNA in situ) PMID:19279128; 2 more
- amer2: (Adult, RT-PCR) PMID:31290212
- clcn7: (Adult, RT-PCR) PMID:26327813
- slc2a2: (Adult, RT-PCR) PMID:19458281; (Adult, RT-PCR) PMID:19776250
- comta: (Adult, RT-PCR) PMID:28844929
- cldn3c: (Adult, RT-PCR) PMID:23726886; (Adult, RT-PCR) PMID:20553723
- mmp14a: (Adult, RT-PCR) PMID:15994372
- cdk5rap3: (Larval:Day 5, RNA in situ) PMID:21523853
- csf3r: (Adult, RT-PCR) PMID:24128862
- st8sia6: (Adult, RT-PCR) PMID:30405127
- pias4b: (Adult, RT-PCR) PMID:22345667
- gstp1.1: (Adult, RT-PCR) PMID:25461745; (Adult, mass spec) PMID:29361160; 1 more
- ugt1a7: (Adult, RT-PCR) PMID:24728488
- icn2 (ictacalcin 2): (Adult, RT-PCR) PMID:18275604; (Adult, RT-PCR) PMID:31546038
- tbx2b: (Adult, RT-PCR) PMID:34613771
- st6galnac1.1: (Adult, RT-PCR) PMID:30405127
- pafah1b1b: (Adult, RT-PCR) PMID:19657569
- cd4-2.1: (Adult, RT-PCR) PMID:26083432
- cldn8.3: (Adult, RT-PCR) PMID:23726886
- kcnj10a: (Adult, RT-PCR) PMID:23636770
- calcrl2: (Adult, RT-PCR) PMID:21542008
- il6: (Adult, RT-PCR) PMID:32641385; (Larval:Day 5, RT-PCR) PMID:32641385
- jak3: (Adult, RT-PCR) PMID:36291730
- tm9sf5: (Adult, RT-PCR) PMID:20820770
- cnnm2a: (Adult, RT-PCR) PMID:23636770
- st6galnac5a: (Adult, RT-PCR) PMID:30405127
- slc9a1b: (Adult, RT-PCR) PMID:17913841
- sox9b: (Adult, RT-PCR) PMID:15818483
- clcn3: (Adult, RT-PCR) PMID:26327813
- fabp1b.1: (Adult, RT-PCR) PMID:19953126
- ftr36: (Adult, RT-PCR) PMID:30366094
- gna15.1: (Adult, RT-PCR) PMID:21242316
- ceacam1: (Larval:Day 6, RNA in situ) PMID:34252160; (Adult, RT-PCR) PMID:34252160
- crhb: (Adult, RT-PCR) PMID:17912740
- rhag: (Adult, western) PMID:19279128; (Adult, RT-PCR) PMID:17686885; 2 more
- caspa: (Adult, RT-PCR) PMID:30150286
- slc39a10: (Juvenile:Days 30-44, expression assay) PMID:18477665; (Juvenile:Days 45-89, expression assay) PMID:18477665
- itgb1b: (Adult, RT-PCR) PMID:16787535
- cldni (claudin i): (Adult, RT-PCR) PMID:23726886; (Adult, RT-PCR) PMID:20553723
- slc24a3: (Adult, RT-PCR) PMID:34985194
- gig2l: (Adult, RT-PCR) PMID:23593256
- amer3 (APC membrane recruitment protein 3): (Adult, RT-PCR) PMID:31290212
- kitlga: (Adult, RT-PCR) PMID:20200213
- pycard: (Adult, RT-PCR) PMID:39916610; (Adult, RT-PCR) PMID:19699229; 2 more
- ism1: (Adult, RT-PCR) PMID:34302859
- mgst1.2: (Adult, RT-PCR) PMID:25461745
- gsta3: (Adult, mass spec) PMID:29361160
- fbxo3: (Adult, RT-PCR) PMID:32859728
- cfh: (Adult, RT-PCR) PMID:20668901
- cacnb4a: (Adult, RT-PCR) PMID:18682574
- agr2: (Adult, RT-PCR) PMID:17175205
- slco2a1: (Adult, RT-PCR) PMID:19931635
- prox2: (Adult, RT-PCR) PMID:19035352
- asic4a (acid sensing ion channel subunit family member 4a): (Adult, RT-PCR) PMID:25722005
- slc47a2.1: (Adult, RT-PCR) PMID:27357367
- aldh2.1: (Adult, RT-PCR) PMID:17312945
- agtr1a: (Adult, RT-PCR) PMID:34880395
- fads2: (Adult, RT-PCR) PMID:19615462
- igf1ra: (Adult, RT-PCR) PMID:11956169
- tmtops2b: (Adult, expression assay) PMID:26450929
- abhd12: (Adult, RT-PCR) PMID:27890673; (Larval:Day 5, RNA in situ) PMID:27890673
- hif1ab: (Adult, RT-PCR) PMID:16997637; (Adult, RT-PCR) PMID:24613281
- slc2a1l: (Adult, RT-PCR) PMID:19458281
- kcnh6a: (Adult, RT-PCR) PMID:20438705
- kdm7aa: (Hatching:Long-pec, RNA in situ) PMID:20194436
- gdf15: (Adult, RT-PCR) PMID:32289326
- il17c: (Adult, RNA in situ) PMID:16677828
- gnrh3: (Adult, RT-PCR) PMID:21669817
- gnaz: (Adult, RT-PCR) PMID:21242316
- valopb: (Adult, expression assay) PMID:26450929
- ggh: (Juvenile:Days 30-44, RT-PCR) PMID:38324257
- slc71a1-2: (Hatching:Long-pec, RNA in situ) PMID:36124551; (Larval:Day 4, RNA in situ) PMID:36124551
- ucp2: (Adult, RT-PCR) PMID:21464954
- ch25h: (Adult, RT-PCR) PMID:28789986
- kcnh2a: (Adult, RT-PCR) PMID:20438705
- tac3a: (Adult, RT-PCR) PMID:22580006; (Adult, RT-PCR) PMID:22689988
- mov10b.1: (Adult, RT-PCR) PMID:35886872
- nlgn4xb: (Adult, RT-PCR) PMID:20034102
- gna15.2 (G protein subunit alpha 15, tandem duplicate 2): (Adult, RT-PCR) PMID:21242316
- slc24a2b: (Adult, RT-PCR) PMID:34985194
- slc12a10.2: (Adult, RT-PCR) PMID:23636770; (Adult, RT-PCR) PMID:19279294; 5 more
- prrx1a (paired related homeobox 1a): (Adult, expression assay) PMID:24486528
- epas1a (endothelial PAS domain protein 1a): (Adult, RT-PCR) PMID:24613281
- prkn: (Adult, RT-PCR) PMID:19439422
- atf5a: (Adult, RT-PCR) PMID:35226401
- her8.2: (Adult, RT-PCR) PMID:22808219
- ftr42: (Adult, RT-PCR) PMID:30989427
- cldn33b: (Adult, RT-PCR) PMID:23726886
- gsdmea: (Adult, RT-PCR) PMID:31852739
- ccr11.2: (Adult, RT-PCR) PMID:19022503
- nlrb5: (Adult, RT-PCR) PMID:24858030
- egf: (Adult, RT-PCR) PMID:23636770; (Adult, RT-PCR) PMID:15115721
- neu3.5: (Adult, RT-PCR) PMID:30405127
- atp2b2: (Adult, RT-PCR) PMID:17915033; (Adult, RNA in situ) PMID:17915033
- defbl3: (Adult, RT-PCR) PMID:16540171
- nlrp1: (Adult, RT-PCR) PMID:30150286
- ghrl: (Adult, RT-PCR) PMID:19027742; (Adult, RT-PCR) PMID:20138234
- brinp1: (Adult, RT-PCR) PMID:25981450
- gna15.3: (Adult, RT-PCR) PMID:21242316
- slc4a1b (solute carrier family 4 member 1b (Diego blood group)): (Adult, RT-PCR) PMID:21123736
- slc22a2: (Adult, RT-PCR) PMID:27519738
- trim33: (Adult, RT-PCR) PMID:21789205
- ppargc1a: (Adult, RT-PCR) PMID:27856326
- ugt2a1: (Adult, RT-PCR) PMID:24728488
- mhc1zea (major histocompatibility complex class I ZEA): (Adult, RT-PCR) PMID:24287892
- ptger3: (Adult, RT-PCR) PMID:23892039
- mrap2b: (Adult, RT-PCR) PMID:20138960
- pcsk2: (Adult, RT-PCR) PMID:19332069
- mgst3a: (Adult, RT-PCR) PMID:25461745
- cox5b2: (Adult, RT-PCR) PMID:20233836
- irak4: (Adult, RT-PCR) PMID:15829296
- asic1b: (Adult, RT-PCR) PMID:25722005
- sod3b: (Adult, RT-PCR) PMID:33476796
- angptl1a: (Adult, RT-PCR) PMID:15939380
- gstm.2: (Adult, RT-PCR) PMID:25461745; (Adult, mass spec) PMID:29361160
- tpte: (Adult, RT-PCR) PMID:36088390
- grna.1: (Adult, RT-PCR) PMID:16277664
- nme3: (Adult, RT-PCR) PMID:19852809
- hsd17b12b: (Adult, RT-PCR) PMID:22061621
- gna11b: (Adult, RT-PCR) PMID:21242316
- cox6a2: (Adult, RT-PCR) PMID:20233836
- csf3b (colony stimulating factor 3 (granulocyte) b): (Adult, RT-PCR) PMID:24128862
- atp6v1b2a: (Adult, RT-PCR) PMID:17299134
- sik1: (Adult, RNA-seq) PMID:34083748
- c3a.1: (Adult, RT-PCR) PMID:24926798
- tm9sf2: (Adult, RT-PCR) PMID:20820770
- lepr: (Adult, RT-PCR) PMID:19941865
- melk: (Adult, RT-PCR) PMID:16024803
- ace2: (Adult, RT-PCR) PMID:40813900; (Adult, RT-PCR) PMID:34880395
- brinp2: (Adult, RT-PCR) PMID:25981450
- nlgn4xa: (Adult, RT-PCR) PMID:20034102
- c3a.4: (Adult, RT-PCR) PMID:24926798
- slc4a4b: (Adult, RT-PCR) PMID:21123736
- oclnb: (Adult, RT-PCR) PMID:20553723
- igf2a: (Adult, RT-PCR) PMID:11956169
- cyp3c1: (Adult, RT-PCR) PMID:25073111; (Adult, RT-PCR) PMID:16414346
- ldb1a: (Adult, RT-PCR) PMID:16815859
- mst1ra: (Larval:Protruding-mouth, RNA in situ) PMID:22787265
- opn1mw2: (Adult, expression assay) PMID:26450929
- ptgs2b: (Adult, RT-PCR) PMID:17112475
- zfpl1 (zinc finger protein-like 1): (Adult, RT-PCR) PMID:22210625
- ddx41: (Adult, RT-PCR) PMID:29942316
- cygb1: (Adult, RT-PCR) PMID:16799861; (Adult, RT-PCR) PMID:16199220; 1 more
- slc31a1 (solute carrier family 31 member 1): (Adult, RT-PCR) PMID:18987288; (Adult, RT-PCR) PMID:17299134
- pygmb: (Adult, RT-PCR) PMID:20138234
- il12bb (interleukin 12B, b): (Adult, RT-PCR) PMID:21324528
- ifit16: (Adult, RT-PCR) PMID:24950240
- igf2b: (Adult, RT-PCR) PMID:19759899
- ugt2b5: (Adult, RT-PCR) PMID:24728488
- c1qa: (Adult, RT-PCR) PMID:20615881
- rhoab: (Adult, northern) PMID:16019189
- pth1a: (Adult, RT-PCR) PMID:24169558
- tap2a: (Adult, RT-PCR) PMID:16799861
- foxp3a: (Adult, RT-PCR) PMID:33309050; (Adult, RT-PCR) PMID:19961539
- ifit9: (Adult, RT-PCR) PMID:24950240
- znf687b: (Adult, RT-PCR) PMID:26849110
- blvrb: (Adult, RT-PCR) PMID:27671773
- mkrn4: (Adult, RT-PCR) PMID:21172006
- pcsk5b: (Adult, RT-PCR) PMID:24178295
- bmp2b: (Adult, RT-PCR) PMID:26341094
- gnai2b: (Adult, RT-PCR) PMID:21242316
- crp7: (Adult, RT-PCR) PMID:28915434
- aqp9b: (Adult, RT-PCR) PMID:19939263
- st3gal5: (Adult, RT-PCR) PMID:30405127; (Adult, RT-PCR) PMID:25534026
- tet3: (Adult, RT-PCR) PMID:24396069
- slc6a4b: (Adult, RT-PCR) PMID:38416162
- lepa: (Adult, RT-PCR) PMID:19293295; (Adult, RT-PCR) PMID:22841760
- nkl.4: (Adult, RT-PCR) PMID:25813149
- khdrbs1a: (Adult, RT-PCR) PMID:29354154
- ca10b: (Adult, RT-PCR) PMID:26218428
- neo1a: (Adult, RT-PCR) PMID:12351191
- ly86: (Adult, RT-PCR) PMID:25681741; (Adult, RT-PCR) PMID:27402697
- dab1a: (Adult, RT-PCR) PMID:19931637
- crp4: (Adult, RT-PCR) PMID:28915434
- st6gal2b: (Adult, RT-PCR) PMID:30405127
- fabp10b: (Adult, RT-PCR) PMID:24299108; (Adult, RT-PCR) PMID:19843178
- mtf1: (Adult, RT-PCR) PMID:24751692
- st8sia2: (Adult, RT-PCR) PMID:30405127
- rxrba: (Adult, RT-PCR) PMID:18158153
- cdk7: (Adult, RT-PCR) PMID:17287831
- slco2b1 (solute carrier organic anion transporter family, member 2B1): (Adult, RT-PCR) PMID:19931635
- nr5a5: (Adult, RT-PCR) PMID:15725073
- her11: (Adult, RT-PCR) PMID:22808219
- atp2b4: (Adult, RT-PCR) PMID:17915033
- adrb2b: (Adult, RT-PCR) PMID:21490253
- edar (ectodysplasin A receptor): (Larval:Days 7-13, RNA in situ) PMID:32647268
- opn5: (Adult, expression assay) PMID:26450929
- dnmt3aa: (Adult, RT-PCR) PMID:22450363
- abcc4: (Adult, RT-PCR) PMID:25478949; (Larval:Protruding-mouth, RNA in situ) PMID:25478949; 3 more
- sod2: (Adult, RT-PCR) PMID:16799861
- slc25a27: (Adult, RT-PCR) PMID:21464954
- kita: (Adult, RT-PCR) PMID:20200213
- oxr1b: (Adult, RT-PCR) PMID:34111665
- tacr3l: (Adult, RT-PCR) PMID:22580006; (Adult, RT-PCR) PMID:22689988
- s100a10b: (Adult, RT-PCR) PMID:31546038
- ada2b: (Adult, RT-PCR) PMID:17950365
- prf1.2 (perforin 1.2): (Adult, RT-PCR) PMID:26087843
- prf1.9: (Adult, RT-PCR) PMID:26087843
- slc22a6l: (Adult, RT-PCR) PMID:27519738
- stc2a: (Adult, RT-PCR) PMID:41573204
- prrx1b: (Adult, expression assay) PMID:24486528
- rgra: (Adult, expression assay) PMID:26450929
- cldn11a: (Adult, RT-PCR) PMID:23726886
- st6galnac6: (Adult, RT-PCR) PMID:30405127
- acsl1a: (Adult, RT-PCR) PMID:24330521
- ptgs1: (Larval:Day 4, RNA in situ) PMID:12011329; (Adult, RT-PCR) PMID:12011329; 1 more
- nlgn2a: (Adult, RT-PCR) PMID:20034102
- ccl33.2 (chemokine (C-C motif) ligand 33, duplicate 2): (Adult, RNA in situ) PMID:29760055
- parapinopsinb: (Adult, expression assay) PMID:26450929
- cxcr1: (Adult, RT-PCR) PMID:19941893
- nos2a (nitric oxide synthase 2a, inducible): (Adult, RT-PCR) PMID:19501636
- il17d: (Adult, RNA in situ) PMID:16677828
- rhcgl1: (Larval:Day 4, RNA in situ) PMID:19279128; (Adult, RT-PCR) PMID:17686885; 1 more
- gcm2: (Larval:Day 5, RNA in situ) PMID:21858216
- slc8a4a: (Adult, RT-PCR) PMID:17915033; (Adult, RT-PCR) PMID:18971388
- igfbp6b: (Adult, RT-PCR) PMID:19279291
- hmox2b: (Adult, RT-PCR) PMID:27671773
- slc2a6: (Larval:Protruding-mouth, RNA in situ) PMID:19458281; (Adult, RT-PCR) PMID:19458281
- cerkl: (Adult, RT-PCR) PMID:23671706
- mep1a.2: (Adult, RT-PCR) PMID:17516848
- rtn3: (Adult, RT-PCR) PMID:15858203
- socs9: (Adult, RT-PCR) PMID:39334830
- cfhl1: (Adult, RT-PCR) PMID:20668901
- vipr1b: (Adult, RT-PCR) PMID:15713535; (Adult, RT-PCR) PMID:18757498
- mir429b (microRNA 429b): (Adult, RT-PCR) PMID:19397817
- smyd5: (Adult, RT-PCR) PMID:27377701
- atp1a1a.1: (Adult, RT-PCR) PMID:17299134; (Adult, RNA in situ) PMID:19386990
- pappa2: (Adult, RT-PCR) PMID:25236600
- ptger1b: (Adult, RT-PCR) PMID:23892039; (Adult, RT-PCR) PMID:22617193
- oxr1a: (Adult, RT-PCR) PMID:34111665; (Adult, RT-PCR) PMID:32987694
- pth3r: (Adult, RT-PCR) PMID:25872007
- casr: (Adult, RT-PCR) PMID:24381181; (Adult, RT-PCR) PMID:24169558
- blvra: (Adult, RT-PCR) PMID:27671773
- asic1c: (Adult, RT-PCR) PMID:25722005
- ptger2a: (Adult, RT-PCR) PMID:23770421
- slc22a7b.1: (Adult, RT-PCR) PMID:27519738
- slc2a8: (Adult, RT-PCR) PMID:19458281
- ccl33.3: (Adult, RNA in situ) PMID:29760055
- pcdh18b: (Larval:Protruding-mouth, RNA in situ) PMID:18415941
- alpl: (Adult, RT-PCR) PMID:32770041
- slc19a1: (Juvenile:Days 30-44, RT-PCR) PMID:38324257
- prlrb: (Larval:Day 5, RNA in situ) PMID:26726070
- crp5: (Adult, RT-PCR) PMID:28915434
- esrra: (Adult, RT-PCR) PMID:26911965
- neu3.3 (sialidase 3 (membrane sialidase), tandem duplicate 3): (Adult, RT-PCR) PMID:30405127
- col4a4: (Pharyngula:Prim-25, RT-PCR) PMID:37002899
- atp2a1l: (Adult, RT-PCR) PMID:18805806
- acsl4a (acyl-CoA synthetase long chain family member 4a): (Adult, RT-PCR) PMID:24330521
- cdk6: (Adult, RT-PCR) PMID:30763280
- cldn7b: (Adult, RT-PCR) PMID:23726886
- dlx5a: (Larval:Protruding-mouth, RNA in situ) PMID:16534783
- keap1a: (Adult, RT-PCR) PMID:18057000
- col4a2: (Pharyngula:Prim-25, RT-PCR) PMID:37002899
- herc56.3: (Adult, RT-PCR) PMID:27357367
- hmox1b: (Adult, RT-PCR) PMID:27671773
- fabp10a: (Adult, RT-PCR) PMID:24299108
- asic2: (Adult, RT-PCR) PMID:25722005
- vwa2: (Larval:Day 5, immunohistochemistry) PMID:19861176; (Larval:Day 5, RNA in situ) PMID:19861176
- itln1: (Adult, RT-PCR) PMID:30195915
- rtn4a: (Adult, RT-PCR) PMID:15858203
- myl2a: (Adult, RT-PCR) PMID:29738878
- smim20: (Adult, RT-PCR) PMID:32208925
- myh7: (Adult, RT-PCR) PMID:20339120
- igf3: (Adult, RT-PCR) PMID:25798815
- tmem47: (Adult, RT-PCR) PMID:23726886
- crp2: (Adult, RT-PCR) PMID:28915434
- npc1: (Adult, RT-PCR) PMID:15994372
- slc9a8: (Adult, RT-PCR) PMID:17913841
- slc12a10.1: (Adult, RT-PCR) PMID:19279294
- mbnl3: (Adult, RT-PCR) PMID:18606240
- igf1rb (insulin like growth factor 1b receptor): (Adult, RT-PCR) PMID:11956169
- gig2e: (Adult, RT-PCR) PMID:23593256
- cd2: (Adult, RT-PCR) PMID:29904386
- ghrhra: (Adult, RT-PCR) PMID:15713535
- hnrnpub: (Adult, RNA-seq) PMID:34083748
- prox1a: (Adult, RT-PCR) PMID:18331627
- gpia: (Adult, RT-PCR) PMID:19166981
- abcg2c: (Adult, RT-PCR) PMID:17932252
- aqp3b: (Adult, RT-PCR) PMID:19939263; (Adult, RT-PCR) PMID:20149227
- cd86: (Adult, RT-PCR) PMID:24532580
- dlx4a: (Larval:Days 7-13, RNA in situ) PMID:16534783
- neu3.1: (Adult, RT-PCR) PMID:30405127
- atp7a: (Adult, RT-PCR) PMID:18987288
- lygl2: (Adult, RT-PCR) PMID:36551460
- galnt3: (Adult, RT-PCR) PMID:40306380
- xgb: (Adult, RT-PCR) PMID:27407144
- gna14a: (Adult, RT-PCR) PMID:21242316
- shbg: (Adult, RT-PCR) PMID:18483148; (Adult, immunohistochemistry) PMID:18483148; 1 more
- ifngr1: (Adult, RT-PCR) PMID:19577303
- il17a/f1: (Adult, RNA in situ) PMID:16677828
- trpa1b: (Adult, RT-PCR) PMID:39587668; (Larval:Day 4, RNA in situ) PMID:39587668
- folr: (Juvenile:Days 30-44, RT-PCR) PMID:38324257
- rnu6-z2: (Adult, RT-PCR)
- slc9a7: (Adult, RT-PCR) PMID:17913841
- nomo: (Adult, RT-PCR) PMID:30539698
- rack1: (Adult, RT-PCR) PMID:34252160
- hrh2a: (Adult, RT-PCR) PMID:17266939
- adrb1: (Adult, RT-PCR) PMID:21490253
- ada2a: (Adult, RT-PCR) PMID:17950365
- abch1: (Adult, RT-PCR) PMID:19926124
- hif1aa: (Adult, RT-PCR) PMID:24613281
- c1qb: (Adult, RT-PCR) PMID:20615881
- mbnl1: (Adult, RT-PCR) PMID:18606240
- kcnh2b: (Adult, RT-PCR) PMID:20438705
- atp1a1a.5: (Adult, RNA in situ) PMID:19386990; (Larval:Day 5, RNA in situ) PMID:26726070
- ctsl.1: (Adult, RT-PCR) PMID:17027199
- neu4 (sialidase 4): (Adult, RT-PCR) PMID:30405127
- hes2.1: (Adult, RT-PCR) PMID:22808219
- eomesa: (Adult, RT-PCR) PMID:17194477
- nucb2b: (Adult, RT-PCR) PMID:25260251
- mhc1zja: (Adult, RT-PCR) PMID:24287892
- vdra: (Adult, RT-PCR) PMID:23029160; (Adult, RT-PCR) PMID:28514663
- s100b: (Adult, RT-PCR) PMID:18275604
- lygl1: (Adult, RT-PCR) PMID:36551460
- cd83: (Adult, RT-PCR) PMID:24532580
- brinp3b: (Adult, RT-PCR) PMID:25981450
- sptan1: (Adult, RNA-seq) PMID:34083748
- ddit4: (Adult, RT-PCR) PMID:23300740
- cyp1c2: (Adult, RT-PCR) PMID:17445853
- slc22a7a: (Adult, RT-PCR) PMID:27519738
- prmt1: (Adult, RT-PCR) PMID:21214862
- hsd17b12a: (Adult, RT-PCR) PMID:22061621
- ftr83: (Juvenile:Days 45-89, RT-PCR) PMID:28603526; (Adult, RT-PCR) PMID:28461211
- tmtops2a: (Adult, expression assay) PMID:26450929
- gig2i: (Adult, RT-PCR) PMID:23593256
- nme2b.1: (Adult, RT-PCR) PMID:19852809
- mep1a.1: (Adult, RT-PCR) PMID:17516848
- st6galnac1.2 (ST6 (alpha-N-acetyl-neuraminyl-2,3-beta-galactosyl-1,3)-N-acetylgalactosaminide alpha-2,6-sialyltransferase 1, tandem duplicate 2): (Adult, RT-PCR) PMID:30405127
- kl: (Adult, RT-PCR) PMID:21725870; (Adult, RNA-seq) PMID:31509740
- slc26a6.1: (Adult, RT-PCR) PMID:19641131
- mlnl: (Adult, RT-PCR) PMID:23500008
- opn3: (Adult, expression assay) PMID:26450929
- scn1ba: (Adult, RT-PCR) PMID:17623065
- acsl4b: (Adult, RT-PCR) PMID:24330521
- kitb: (Adult, RT-PCR) PMID:20200213
- rtn1a: (Adult, RT-PCR) PMID:15858203
- trpv4 (transient receptor potential cation channel, subfamily V, member 4): (Adult, RT-PCR) PMID:23943873
- dnmt3bb.1: (Adult, RT-PCR) PMID:22450363
- cldn15la: (Adult, RT-PCR) PMID:20553723
- ahr2: (Adult, RT-PCR) PMID:12130674
- anxa2a (annexin A2a): (Adult, RT-PCR) PMID:18805806
- slc22a7b.3: (Adult, RT-PCR) PMID:27519738
- gnas: (Adult, RT-PCR) PMID:21242316
- pde9aa: (Adult, RT-PCR) PMID:32826058
- clcn5a: (Adult, RT-PCR) PMID:26327813
- egfra: (Adult, northern) PMID:15115721; (Adult, RT-PCR) PMID:15115721; 1 more
- cnnm2b: (Adult, RT-PCR) PMID:23636770
- card9: (Adult, RT-PCR) PMID:19699229
- keap1b: (Adult, RT-PCR) PMID:18057000
- asb11: (Adult, RT-PCR) PMID:22512762
- higd1a: (Adult, RT-PCR) PMID:26227973
- khdrbs1b: (Adult, RT-PCR) PMID:29354154
- sat1b: (Adult, RT-PCR) PMID:23326562
- slc2a3a: (Adult, RT-PCR) PMID:19458281
- acsl3b: (Adult, RT-PCR) PMID:24330521
- clcn4: (Adult, RT-PCR) PMID:26327813
- aggf1 (angiogenic factor with G-patch and FHA domains 1): (Adult, RT-PCR) PMID:23197652
- cldnf: (Adult, RT-PCR) PMID:20553723; (Adult, RT-PCR) PMID:23726886
- cox5aa: (Adult, RT-PCR) PMID:20233836
- gsdmeb (gasdermin Eb): (Adult, RT-PCR) PMID:31852739
- cldne (claudin e): (Adult, RT-PCR) PMID:23726886; (Adult, RT-PCR) PMID:20553723
- cd58: (Adult, RT-PCR) PMID:29904386
- slc22a3: (Adult, RT-PCR) PMID:27519738
- tp73: (Adult, RT-PCR) PMID:15541366
- slc25a14 (solute carrier family 25 member 14): (Adult, RT-PCR) PMID:21464954
- cox5ab: (Adult, RT-PCR) PMID:20233836
- trim25: (Adult, RT-PCR) PMID:42103230; (Adult, RT-PCR) PMID:21789205
- opn9 (opsin 9): (Adult, expression assay) PMID:26450929
- scxa (scleraxis bHLH transcription factor a): (Larval:Days 21-29, RNA in situ) PMID:31100023
- st6gal2a: (Adult, RT-PCR) PMID:30405127
- mtbl: (Adult, RT-PCR) PMID:26571427
- rrm2b: (Adult, RT-PCR) PMID:21194559
- ada: (Adult, RT-PCR) PMID:17950365
- ca2: (Larval:Day 5, RNA in situ) PMID:18322140; (Adult, RT-PCR) PMID:29738878; 3 more
- krt18a.1: (Adult, RT-PCR) PMID:18805806
- foxo3a: (Adult, RT-PCR) PMID:20674670
- itln6: (Adult, RT-PCR) PMID:19100836
- hif1al: (Adult, RT-PCR) PMID:33037038; (Adult, RT-PCR) PMID:24613281; 2 more
- aldh1a3: (Adult, RT-PCR) PMID:25966166
- slc40a1: (Adult, RT-PCR) PMID:18987288
- tmem18: (Adult, RT-PCR) PMID:33086065
- zbtb16b: (Adult, RT-PCR) PMID:26719025
- cfp: (Adult, RT-PCR) PMID:23416932
- ugt5a5: (Adult, RT-PCR) PMID:24728488
- ugt5e1 (UDP glucuronosyltransferase 5 family, polypeptide E1): (Adult, RT-PCR) PMID:24728488
- il26: (Adult, RT-PCR) PMID:16005068
- slc16a7: (Adult, RT-PCR) PMID:19709642
- edn1: (Adult, RT-PCR) PMID:24424055
- ftr58 (finTRIM family, member 58): (Adult, RT-PCR) PMID:30989427
- c3a.2: (Adult, RT-PCR) PMID:24926798
- tpp1: (Adult, RT-PCR) PMID:28437249
- gnrhr4: (Adult, RT-PCR) PMID:21669817
- lepb: (Adult, RT-PCR) PMID:19293295
- slc24a6a: (Adult, RT-PCR) PMID:34985194
- cxcr2: (Adult, RT-PCR) PMID:19941893
- tmtops3a: (Adult, expression assay) PMID:26450929
- mgst3b: (Adult, RT-PCR) PMID:25461745
- nr3c2: (Adult, RT-PCR) PMID:21887296
- il22: (Larval:Day 6, RT-PCR) PMID:23999050; (Pharyngula:Prim-15, RT-PCR) PMID:23999050; 12 more
- slc9a5: (Adult, RT-PCR) PMID:17913841
- il10ra: (Adult, RT-PCR) PMID:21906622
- gjb8: (Adult, RT-PCR) PMID:20737512; (Juvenile:Days 45-89, RT-PCR) PMID:24811980
- uhrf1: (Adult, RT-PCR) PMID:17242348
- opn1mw1: (Adult, expression assay) PMID:26450929
- nfe2l2b: (Adult, RT-PCR) PMID:22174413
- tmtopsb: (Adult, expression assay) PMID:26450929
- cmah: (Adult, RT-PCR) PMID:30405127
- abcb5: (Adult, RNA in situ) PMID:34921178
- ccr12b.2: (Adult, RT-PCR) PMID:19022503
- actb2: (Adult, RT-PCR) PMID:28514663
- m17: (Adult, RT-PCR) PMID:17307004
- aep1: (Adult, RT-PCR) PMID:29317232
- cmasb: (Adult, RT-PCR) PMID:30405127
- ca10a: (Adult, RT-PCR) PMID:26218428
- hes2.2: (Adult, RT-PCR) PMID:22808219
- gal: (Adult, RT-PCR) PMID:22522977
- cldn11b: (Adult, RT-PCR) PMID:23726886; (Adult, RT-PCR) PMID:20553723
- cldn20 (claudin 20): (Adult, RT-PCR) PMID:23726886
- atp6v1aa: (Adult, RT-PCR) PMID:17913841; (Adult, RT-PCR) PMID:21993530
- terf1: (Adult, RT-PCR) PMID:28437249
- pde9ac: (Adult, RT-PCR) PMID:32826058
- opn4xb: (Adult, expression assay) PMID:26450929
- cat: (Adult, RT-PCR) PMID:17855494
- prom1a: (Adult, RT-PCR) PMID:20503380
- abcc1: (Adult, RT-PCR) PMID:20842442
- ch25hl1.2: (Adult, RT-PCR) PMID:28789986
- irf4b: (Adult, RT-PCR) PMID:25735871; (Adult, RT-PCR) PMID:27856326
- cldn8.2: (Adult, RT-PCR) PMID:23726886
- ace: (Adult, RT-PCR) PMID:38891786; (Adult, RT-PCR) PMID:34880395
- gna13b (G protein subunit alpha 13b): (Adult, RT-PCR) PMID:21242316
- oxtrb: (Adult, RT-PCR) PMID:21104292
- ugt1a4: (Adult, RT-PCR) PMID:24728488
